# SPLUNC1 (BPI fold containing family A member 1)

Organism: Homo sapiens
Source: TransmiR v3, literature

Regulated microRNAs, direction not stated (1):
- hsa-mir-141: PMID 20053927
